Organism: Caenorhabditis elegans
Source: WormBase anatomy annotations

Genes expressed here (6):
- ten-1 (EGF-like domain-containing protein;Teneurin-1;Tox-GHH domain-containing protein): WBPaper00025239
- elt-6 (Transcription factor elt-6): WBPaper00004833
- nhr-2 (Nuclear hormone receptor family member nhr-2): WBPaper00040986 | uncertain, WBPaper00002779
- hcp-3 (Histone H3-like centromeric protein hcp-3): uncertain, WBPaper00005281
- ceh-13 (Homeobox protein ceh-13): WBPaper00002941; WBPaper00003508
- egl-18 (Putative transcription factor egl-18): WBPaper00004833

Genes expressed here: WBPaper00040986 (11):
sdz-38, his-72, pes-1, lsy-27, hmg-11, sea-1, tbx-11, F38C2.7, hlh-26, B0310.2, aptf-4

Structure: ABplapa
embryonic cell
Identifier: WBbt:0005879
Parent terms: is a embryonic cell
